decreased total protein level during vegetative growth
Schizosaccharomyces pombe, PomBase single-locus phenotype annotations

A cell phenotype observed in the vegetative growth phase of the life cycle in which the total amount of protein measured in a cell is lower than normal.

Identifier: FYPO:0006846
Synonyms: decreased total protein content during vegetative growth; reduced total protein level during vegetative growth
Parent terms: is a decreased protein level during vegetative growth

Genes whose perturbation gives this phenotype (1):
- wee1 (protein kinase Wee1): wee1-50 (amino_acid_mutation, Not assayed or wild type, Substance quantification) PMID:1165770
